Organism: Mus musculus
Source: ChIP-Atlas target genes
Method: ChIP-seq peaks within 1 kb of the transcription start site, averaged over public experiments; at most 1,000 genes are listed

Genes ranked by mean peak score (1000):
Skil, Smad7, Ccny, Smad6, Mpp7, Sspn, Atad2b, Cltc, Myl6b, Zfp148, Tent4a, Asmt, Id1, Ypel3, Brpf1, Kmt2a, Pmepa1, Mtf2, Nfkbia, Kbtbd7, Ncbp3, Ttll13, Ccdc88a, Gnb2, Btbd19,
Tmx4, Cyp51, Ubn2, Dcaf10, Gatad2b, Mob4, Sumo2, Tut7, Gabpb1, Bmpr2, Mcur1, Alkbh3, Chd9, Scaf11, Seh1l, Sh3glb1, Sik2, Golga5, Spata1, Gng5, Tbpl1, Tnfaip3, Odc1, Hjurp, A730008H23Rik,
Trip12, Fbxo36, Sfi1, Smim15, Slc44a1, Tdp1, Efcab11, Nme1, Xtbd1, Smurf2, Mdc1, Csnk1g2, Tmco1, Saraf, Zfp719, Map4, Ubxn2a, Nol8, Cenpp, Ankrd24, Srebf1, Sirt6, Tomm34, Hnrnph1, Cdkn2aip,
Zfp654, Cggbp1, D3Ertd751e, Slc39a13, Ublcp1, Nsun6, Arl5b, Adnp, Polr1has, Polr1h, Nfat5, Bambi, Timm10, Rbpj, Fbxl3, Bod1l, Zfp335, Calm3, Klf10, Stat1, Gna15, Zfp819, Vars1, D17H6S56E-5, Klf3,
Urgcp, Smc6, Gen1, Gpx1, Elf2, Ywhae, Vdac3, Srd5a3, Fech, Rnf115, Polr3c, Vdac2, Ssbp2, Il21r, Mex3b, Dync1h1, Pygo2, Clptm1l, Clcn4, Lrp6, Plekha1, Spen, Nup54, Klf11, Mbd3,
Prkag1, Chchd2l2, Cnpy1, Samd1, Ddi2, Tm2d2, Adam9, Tsg101, Ldlrad4, Api5, Tmem120b, Scaf8, E2f4, Dclre1b, Ap4b1, Htra2, Ulk2, Rnf138, Ssh2, Fam3c, Myl12a, Rpl37, Ankrd10, Mapk9, Zzef1,
Cyb5d2, Rara, Pgk1, Kdm1a, Tmem65, Amz2, Ttc14, Picalm, Socs2, Fbh1, Ankrd16, E2f3, Slc39a7, Rxrb, Tsc22d2, Rbm25, Tom1, Zcrb1, Pphln1, Oasl1, Pten, Tsga10, Yme1l1, Mastl, Dcaf1,
Ccdc71l, Wwc2, Lipt2, Cux1, Zfp568, Baz1b, Ankrd11, Tob2, Irf2, Synrg, Dhx8, Ints3, Med7, Ctcf, Ap1g1, Gmeb2, Slc12a6, Chrac1, Faf1, Mtbp, Mrpl13, Vamp1, Armc9, Gtf2a1, Vapa,
Usp3, Lrp12, Ptpn12, Homer3, Qtman, Cluh, Hspe1, Hspd1, Slc35f5, Lemd3, Tomt, Lamtor1, Phip, C1qa, Mrpl20, Ccni, 2010109A12Rik, Ube2d2a, Lsm14a, Ctnna1, Mef2a, Bhlhe40, Ube2j2, Pnp, Ubtd1,
Mms19, Myo1d, Isy1, Rffl, Zbtb2, Asxl2, Lemd2, Rheb, Zfp69, Rwdd1, Calm2, Crebzf, Rap2a, Prr5l, Tbl1xr1, Pafah1b1, Trir, Nsfl1c, Ccnl1, Psmc6, Map3k2, Phc2, Eps15, Abcg2, Copg1,
Tulp4, Srcap, Btbd7, Ogdhl, Toe1, Mutyh, Uchl5, Ro60, Utp14b, Stat3, Acsl3, Wsb1, Fra10ac1, Noct, Relt, Ube2j1, Sec31a, Get4, Dpf3, Rhoq, Ankrd50, Pacs1, Srek1, Pkm, Rasa1,
Dusp28, Rex1bd, Raly, Mief1, Ube2n, Susd6, Ss18, Eif3d, Zbtb18, Nsun4, Pxk, Ctla2b, Mettl25, Ccdc59, B3gnt2, Cfap20, Pierce2, Ccpg1, Rnf111, Gspt1, Utp3, Arpc2, Meaf6, Arid1a, Krcc1,
Grin2d, Pim1, Lonp2, Mff, Usp12, Rgs12, Whrn, Phf20l1, Med16, Pcbp2, Uros, Dynlt2a2, Dynlt2a3, Bccip, D5Ertd579e, Marchf8, Dennd4b, Cnot6, Fez2, Hmgn2, Dedd, U2surp, Pdia3, Gclm, Catsper2,
Ndufs7, Laptm5, Ift46, Ube3c, Kansl1l, Klf13, Gadd45g, Trmt2a, Ranbp1, Cnot11, Rpia, Polg, Kctd6, Kat7, Tex2, Ap5s1, Usp47, Lin9, Serinc3, Cpsf1, Tomm20, Ubxn1, Tpst2, Pde8a, Ppp1ccb,
Ppp1cc, Il6ra, Calm1, Mrps23, Dop1a, Notch3, Nvl, Ctnnb1, Atl2, Gpcpd1, Cbfa2t2, Zfp518b, Herpud2, Tcf4, Btbd8, Yif1b, Ndfip2, Irf2bpl, Dad1, Aspscr1, Abhd4, Pdpr, Frg2f1, Foxj3, Mapk6,
Cst3, Id3, Snrpc, Pura, Dck, Zfp668, Dus1l, Notch2, Acad12, Ubr5, Slc30a1, Dnajb12, Zfat, Rab31, Pcgf5, Apba1, Vps37b, Ube2f, Neurl4, 2810408A11Rik, Fcho2, Letmd1, Rnf187, Rubcn, Nr1d2,
Arl15, Cox5a, Zfp438, Rpl22, Dhx32, Pomt2, Gstz1, Aatk, Fam149b, Ecd, Stard3nl, Pprc1, Arih1, Mthfr, Ddx5, Clcn6, Cep95, Olfm2, Exoc5, Ap5m1, Tgfbr1, Slc41a3, Bmal1, Kif7, Bcl3,
Cnnm3, Wdfy2, Ifrd1, Tmem219, Sct, Nudt9, Tmem86a, Shc1, Cdk11b, Smim14, Rnaset2b, Zfp959, Sde2, Decr1, Leprotl1, Rbck1, Tubgcp6, Fyttd1, Rnf14, Mier1, Tcte3, Manf, Ncbp2, Ncbp2as2, Ten1,
Hsp90aa1, Acox1, Cdk9, Diaph1, Serinc1, Tgfb1, Esco1, Ccnd3, Herc2, Vps26c, Mrpl44, Actr2, Ark2n, Rc3h1, Zbtb44, Mkx, Rab6a, Mtres1, Serp1, Eif2a, Gpd2, Cep350, Ermardl2, Pabpc1, Tmem42,
Uba2, Zzz3, Scaf4, Phf14, Rnaset2a, Itpkb, Acbd3, Ubqln1, Paqr7, Gpatch2l, H2ac19, H2ac18, Gorasp2, H3f3b, Git2, Agfg1, Washc4, Acaa1a, Arfgef2, Coq10b, Ywhab, Lrrk1, Hspa1l, Hspa1a, Cdc73,
Bcl2l11, Gtf3c5, Ythdf2, Cks1b, Pold3, Atad2, Abca2, Dyrk2, Erc1, Ubxn7, Oard1, Nfya, Tent4b, Prr12, Zkscan6, Leng8, Zc3h15, Trpm7, Pum1, Birc2, Pex3, Nbeal2, Adat2, Eed, Rgcc,
Nrbf2, Hdac2, Zc3h6, Tsfm, Mideas, Hey1, Ovca2, Setd3, Ccnk, Plcb3, Trip10, Gpr108, Cfap298, Brwd1, Slc19a2, Zbed4, Nutf2, Etv1, Cpd, Tbl1x, Snapin, Top3b, Psma6, Stk38, C1qc,
Kbtbd2, Slain2, Zfp9, Slc35a1, Prr14l, Dcp1a, Sp3, Pick1, Kmt2c, Rab7, Mpc1, Dock8, Pnrc1, Ubr7, Zmym6, Gne, Cd276, Hif1an, Arih2, AW549877, Ankrd40, Zdhhc5, Tcta, Rhoa, H4f16,
Eif4b, Esyt2, Stag1, Clec2d, Arid5a, Hes1, Idh1, Dennd4a, Tbck, Nop14, Grk4, Aimp1, Ubtd2, Tnpo1, Cacybp, Ano6, Atp10d, Dffb, Cep104, Bptf, Zfp119a, Zfp395, Hs6st1, Wtap, Usp32,
Tiparp, Prrc2a, Sh2b3, Polr3f, Dzank1, Tatdn2, Acot7, Frmd6, Zfp24, Ppdpf, Irf9, Lnpep, Kifc1, Pgm2l1, Stard9, Naa60, Il17rd, Gsk3b, Rab33b, Mterf1a, Psmg2, Cep76, Rps27l, Jrk, Eogt,
Edf1, Zcwpw2, Sdk1, Rev1, Fam120b, Azi2, Tmem192, Tlk2, Klhl6, Nlrp1b, Pkig, Flt3l, Ist1, Qtrt2, Ccdc191, Mrpl1, Shld2, Glud1, Uvssa, Ints10, Nr2c2, Atp1a1, Znrf3, Mrps18c, Helq,
Tmem167b, Gmeb1, Btbd9, Ptcd1, Cpsf4, Dnai4, Khdrbs1, Hexb, Chic2, Kras, Depdc5, Dstn, Psmb5, Exoc2, Dpp9, D16Ertd472e, Irak2, Kat6a, Kansl1, Ypel5, Gipc1, Mtmr14, Rybp, Desi2, Rnf145,
Ptprm, Setx, Pcx, Pcif1, Nopchap1, Arf4, Cdc42bpb, Rcbtb1, Cln5, Hsp90ab1, Ermardl1, Atp2b1, Usp4, Ap1ar, Mtif2, Sec61a1, Pcf11, Mettl9, Pde4b, Oxct1, Tbc1d7, Rcl1, Zfp869, Eif4g1, Dmpk,
Atp5mj, Eeig2, Ermard, Smchd1, P2ry6, Mapkapk5, Atg16l1, Cenpu, Actr1b, Smarca4, Nup153, Npc1, Brd3, Eif3f, Wdr25, Wars1, Snrpe, Cdk17, Ascc2, Ptp4a2, Hs1bp3, Slc6a16, Nfkbiz, Klf4, Nuf2,
Fbxo11, Cpeb2, Rmdn2, Pcmtd1, Pradc1, Cd300lf, Cct7, Nbeal1, Mettl23, Zfp623, Nsmce4a, Dennd6b, Fam168b, Tmem135, Myl12b, Diaph2, Mtch2, Adss, Itgav, Mib2, Arfgef1, Gfod1, Sgf29, Nr3c1, Atg5,
Rnf139, Lsm6, Zfp821, Tmed2, Zfp384, Kifc5b, H3c15, H3c14, Ankrd28, Trappc10, Rnf38, Nuak1, Atr, 1700065D16Rik, Epn1, Aftph, Zfp62, Pom121, Vps33a, Hif1a, H4c3, Rpl30, Ldb1, Nup93, Nfkbid,
Casp8ap2, Gmfb, Cnot8, Gpn3, Fam216a, Cyrib, Arid2, Sptan1, Fbxw7, Lsm4, Herpud1, Bnip2, Slc16a6, Ntmt1, Erf, Arsg, Fem1b, Pdzd8, Eif1, Zfp341, Tcf12, Mterf1b, Urb2, Taf5l, Elmod2,
Smarcd1, Eif2b2, Chordc1, Zfp703, Pigo, Zfand3, Cep120, Zbtb22, Nenf, Bcdin3d, Ube4b, Pet117, Kat14, Tnfsf13b, Ninj1, Lrp11, Cd300c2, Proser1, Nhlrc3, Vps8, Rpl27, Srsf4, Gm13285, Maz, Egr2,
Klhl2, Tmem170b, Ndufab1, Atg16l2, Acp6, Shb, Ptp4a3, Mtdh, Myh9, Appl2, Tfb2m, Cnst, Ptar1, 2610528J11Rik, Mmaa, Stk17b, Ksr1, Pole4, Ywhah, Yars1, S100pbp, Rpl11, Tm9sf1, Tgif1, Lta4h,
Aff4, Rhog, Gapvd1, Brf1, Zfp212, Mrps33, Rad51ap1, Ferry3, Arhgef1, Nfatc2, Tmem198, Chpf, Sowahc, Smad5, Septin10, Ipo4, Tapt1, Kdm5a, Retsat, Nrep, Mrpl17, Elmod3, Rdx, Rnf185, Fam227b,
Dtwd1, Slc15a3, Ankle2, Tnrc6a, Slc35g1, Crebl2, Mrpl21, Ighmbp2, Plekhf2, Usp39, Smarca5, Ccdc74a, Il16, Smad1, Epc1, Pnpla7, Mrpl41, Mrpl30, Mitd1, Eprs1, Mios, Mtmr3, Smg1, Naa50, Sbno2,
Krt8, Smim7, Rb1cc1, Uspl1, Pcca, Spin1, Pofut1, Plagl2, Ndufa10, Setd2, Zc3h7a, Tab1, Arl8b, Dhodh, Kmt5b, Fam110a, Pip4k2a, Tsn, Sntb2, Rer1, Morn1, Cd300a, Vamp4, Msl2, Dusp5,
Dgkh, Avl9, Usp34, Stam2, Prrg2, Nosip, Ube2k, Arhgap27, Tpt1, Rtn4, Gtpbp4, Set, Rnf7, Gm2237, Zfp142, Bcs1l, Pdp1, Tsc1, Atxn7l3, Puf60, Iba57, Enc1, Serf2, Dido1, Secisbp2l,
Pak1ip1, Uba5, Cox5b, Acad11, Ppp1r15b, Marchf5, Cpeb3, Pcbp1, Ccnl2, Znrf1, Ikzf5, Birc6, Acadsb, Slc25a40, Dux, Dbf4, Rcan1, Cetn3, Tfeb, Snx3, Rel, Tubd1, Rps6kb1, Casc3, Psmc2,
Fbxl14, Fam151b, Usp6nl, Pold4, Kpnb1, Tlcd1, Prickle4, Frs3, Arl4a, Acadl, Rap1b, Hivep2, Zfp219, Tnrc6c, Tdrd3, Ltbr, T2, Nr4a2, Med23, Usp8, Cox7a2, Atrn, Ptgr2, Tob1, Rhot1

Factor: Smad4 (SMAD family member 4)
